# spinocerebellar ataxia 14

Organism: Saccharomyces cerevisiae S288C
Source: Alliance of Genome Resources disease annotations
Evidence codes: IEA electronic annotation

An autosomal dominant cerebellar ataxia that is characterized by progressive ataxia, dysarthria and dysphagia, has material basis in mutation in the PRKCG gene.

Associated genes (1):
- PKC1 (protein kinase C): implicated via orthology, IEA based on PRKCG (Hsa), Prkcg (Mmu)

Identifier: DOID:0050964
Synonyms: PRKCG-related condition; PRKCG-RELATED DISORDERS; SCA14; spinocerebellar ataxia type 14
Parent terms: is a autosomal dominant cerebellar ataxia
